# lipoid nephrosis

Organism: Mus musculus
Source: Alliance of Genome Resources disease annotations
Evidence codes: IEA electronic annotation

A kidney disease with no or minimal histological glomerular changes on light microscopy and with no immune deposits. It is characterized by lipid accumulation in the epithelial cells of KIDNEY TUBULES and in the URINE. Patients usually show NEPHROTIC SYNDROME indicating the presence of PROTEINURIA with accompanying EDEMA.

Associated genes (6):
- Cdkn1a (cyclin dependent kinase inhibitor 1A): marker via orthology, IEA based on Cdkn1a (Rno)
- Il13 (interleukin 13): implicated via orthology, IEA based on Il13 (Rno)
- Il17a (interleukin 17A): marker via orthology, IEA based on Il17a (Rno)
- Lgals1 (lectin, galactose binding, soluble 1): marker via orthology, IEA based on Lgals1 (Rno)
- Nr3c1 (nuclear receptor subfamily 3, group C, member 1): marker via orthology, IEA based on NR3C1 (Hsa)
- Stat6 (signal transducer and activator of transcription 6): implicated via orthology, IEA based on STAT6 (Hsa)

Identifier: DOID:10966
Synonyms: Glomerulopathies, Minimal Change; Idiopathic Minimal Change Nephrotic Syndrome; Lipoid Nephroses; Minimal Change Disease; Minimal Change Diseases; Minimal Change Glomerulonephritides
Parent terms: is a nephrotic syndrome; is a nephrosis; is a glomerulonephritis
